GO term: oxidative RNA demethylation
Species: Arabidopsis thaliana
Database: Gene Ontology annotations
Description: The removal of the methyl group from one or more nucleotides within an RNA molecule involving oxidation (i.e. electron loss) of one or more atoms.
Identifier: GO:0035513
Parent terms: is a RNA modification; is a oxidative demethylation
Aspect: biological process
Evidence codes: IBA biological aspect of ancestor

Genes annotated directly: involved in, IBA (4):
- AT3G14140 (2-oxoglutarate-dependent dioxygenase family protein)
- AT1G11780 (oxidoreductase, 2OG-Fe(II) oxygenase family protein)
- AT3G14160 (2-oxoglutarate-dependent dioxygenase family protein)
- AT5G01780 (2-oxoglutarate-dependent dioxygenase family protein)
